Transcription factor: PBX3 (PBX homeobox 3)
Species: Homo sapiens
Database: DoRothEA
Confidence scale: A (highest, curated) to E (lowest, predicted from motifs or co-expression)

Confidence C, positive mode of regulation (52):
- PLCB1 (phospholipase C beta 1)
- MAP4 (microtubule associated protein 4)
- FTO (FTO alpha-ketoglutarate dependent dioxygenase)
- TIAM2 (TIAM Rac1 associated GEF 2)
- CCDC97 (coiled-coil domain containing 97)
- FRMD4B (FERM domain containing 4B)
- SEPTIN9 (septin 9)
- DMD (dystrophin)
- MACROD2 (mono-ADP ribosylhydrolase 2)
- JARID2 (jumonji and AT-rich interaction domain containing 2)
- ZNF407 (zinc finger protein 407)
- PBX1 (PBX homeobox 1)
- RPS6KA2 (ribosomal protein S6 kinase A2)
- SLIT2 (slit guidance ligand 2)
- IGF1R (insulin like growth factor 1 receptor)
- DAAM1 (dishevelled associated activator of morphogenesis 1)
- CSNK1D (casein kinase 1 delta)
- RNF150 (ring finger protein 150)
- PACSIN2 (protein kinase C and casein kinase substrate in neurons 2)
- PRICKLE2 (prickle planar cell polarity protein 2)
- RUNX1T1 (RUNX1 partner transcriptional co-repressor 1)
- NBEA (neurobeachin)
- MACF1 (microtubule actin crosslinking factor 1)
- WWC1 (WW and C2 domain containing 1)
- PDE4D (phosphodiesterase 4D)
- ZNF385B (zinc finger protein 385B)
- ERGIC1 (endoplasmic reticulum-golgi intermediate compartment 1)
- FYN (FYN proto-oncogene, Src family tyrosine kinase)
- CD226 (CD226 molecule)
- ATXN1 (ataxin 1)
- RARB (retinoic acid receptor beta)
- MYLK (myosin light chain kinase)
- FNDC3B (fibronectin type III domain containing 3B)
- GALNT2 (polypeptide N-acetylgalactosaminyltransferase 2)
- APBB2 (amyloid beta precursor protein binding family B member 2)
- INPP5A (inositol polyphosphate-5-phosphatase A)
- SPATS2L (spermatogenesis associated serine rich 2 like)
- PARD3 (par-3 family cell polarity regulator)
- FAM110B (family with sequence similarity 110 member B)
- TLE4 (TLE family member 4, transcriptional corepressor)
- KCNMA1 (potassium calcium-activated channel subfamily M alpha 1)
- CACNA2D1 (calcium voltage-gated channel auxiliary subunit alpha2delta 1)
- HMCN1 (hemicentin 1)
- COL21A1 (collagen type XXI alpha 1 chain)
- CHN1 (chimerin 1)
- AKAP6 (A-kinase anchoring protein 6)
- MEIS2 (Meis homeobox 2)
- ST7 (suppression of tumorigenicity 7)
- FLNA (filamin A)
- BBX (BBX high mobility group box domain containing)
- TNS1 (tensin 1)
- SEC14L1 (SEC14 like lipid binding 1)
